Gene list: hypertension; pre-eclampsia; pregnancy complications
Species: Homo sapiens
Database: Harmonizome dataset GAD Gene-Disease Associations
Description: disease cluster belonging to disease group cardiovascular (Genetic Association Database)
Set type: disease
Association: gene-disease associations curated from genetic association studies
Measurement: genetic association by data aggregation from genome-wide association and other genetic association studies

Genes (21):
IL3, ERAP1, CSF2, EDIL3, SEMA6A, KRT18P16, GLRX, IL13, IL4, KRT18P42, DHFR, SLC22A5, LVRN, ST8SIA4, NR2F1, ERAP2, RASA1, CRHBP, LNPEP, RIOK2, IL5
